# porphyria cutanea tarda

Organism: Rattus norvegicus
Source: Alliance of Genome Resources disease annotations
Evidence codes: IEA electronic annotation; IEP expression pattern

An acute porphyria characterized by painful, blistering skin lesions that develop on sun-exposed skin.

Associated genes (7):
- Cyp1a1 (cytochrome P450, family 1, subfamily a, polypeptide 1): implicated via orthology, IEA based on CYP1A1 (Hsa)
- Gstm2 (glutathione S-transferase mu 2): implicated via orthology, IEA based on GSTM1 (Hsa)
- Alad (aminolevulinate dehydratase): implicated via orthology, IEA based on ALAD (Hsa)
- Urod (uroporphyrinogen decarboxylase): implicated via orthology, IEA based on HEM12 (Sce), UROD (Hsa) | marker, IEP PMID:12426626 | marker via orthology, IEA based on UROD (Hsa)
- Hfe (homeostatic iron regulator): implicated via orthology, IEA based on HFE (Hsa)
- Gstm1 (glutathione S-transferase mu 1): implicated via orthology, IEA based on GSTM1 (Hsa)
- Cyp1a2 (cytochrome P450, family 1, subfamily a, polypeptide 2): implicated via orthology, IEA based on CYP1A2 (Hsa)

Identifier: DOID:3132
Synonyms: PCT; UROD-RELATED DISORDER; UROPORPHYRINOGEN DECARBOXYLASE DEFICIENCY
Parent terms: is a acute porphyria; is a Hepatic Porphyrias
